TPM1 (Homo sapiens): relations recorded in MSigDB transcription factor motif sets

TPM1 has its expression controlled by CEBPA; E2F1; EBF2; GATA1; HNF4A; LEF1; MECOM; NR3C1; OR5I1; PAX4; POU1F1; RUNX1; SRF; TEAD1; YY1; ZBTB14.